# IMP metabolic process

Organism: Escherichia coli K-12
Source: Gene Ontology annotations
Aspect: biological process
Evidence codes: IBA biological aspect of ancestor

The chemical reactions and pathways involving IMP, inosine monophosphate.

Genes annotated directly (1):
- purA (adenylosuccinate synthetase): involved in, IBA

Further genes annotated to more specific terms (16):
- gpt (xanthine-guanine phsophoribosyltransferase)
- gsk (inosine/guanosine kinase)
- guaC (GMP reductase)
- hpt (hypoxanthine phosphoribosyltransferase)
- purB (adenylosuccinate lyase)
- purC (phosphoribosylaminoimidazole-succinocarboxamide synthase)
- purD (phosphoribosylamine--glycine ligase)
- purE (N(5)-carboxyaminoimidazole ribonucleotide mutase)
- purF (amidophosphoribosyltransferase)
- purH (bifunctional AICAR transformylase/IMP cyclohydrolase)
- purK (5-(carboxyamino)imidazole ribonucleotide synthase)
- purL (phosphoribosylformylglycinamide synthetase)
- purM (phosphoribosylformylglycinamide cyclo-ligase)
- purN (phosphoribosylglycinamide formyltransferase 1)
- purT (phosphoribosylglycinamide formyltransferase 2)
- purU (formyltetrahydrofolate deformylase)

Identifier: GO:0046040
Synonyms: IMP metabolism
Parent terms: is a purine ribonucleotide metabolic process; is a purine ribonucleoside monophosphate metabolic process
Child terms with annotated genes: IMP biosynthetic process (16)
